Organism: Homo sapiens
Source: Enrichr library CellMarker Augmented 2021
Set type: marker genes of a cell type
Resource: http://biocc.hrbmu.edu.cn/CellMarker/

Genes (97):
- REG1B (regenerating family member 1 beta)
- PRAC1 (PRAC1 small nuclear protein)
- AMHR2 (anti-Mullerian hormone receptor type 2)
- NXF2B (nuclear RNA export factor 2B)
- INSM2 (INSM transcriptional repressor 2)
- ELAVL4 (ELAV like RNA binding protein 4)
- KRT8P30 (keratin 8 pseudogene 30)
- PODXL2 (podocalyxin like 2)
- TMEM179 (transmembrane protein 179)
- INSRR (insulin receptor related receptor)
- RETNLB (resistin like beta)
- RIMBP2 (RIMS binding protein 2)
- KLK15 (kallikrein related peptidase 15)
- NKX2-2 (NK2 homeobox 2)
- MNX1 (motor neuron and pancreas homeobox 1)
- FAM222A (family with sequence similarity 222 member A)
- ISL1 (ISL LIM homeobox 1)
- RFX6 (regulatory factor X6)
- ISX (intestine specific homeobox)
- ACTL6B (actin like 6B)
- AQP12B (aquaporin 12B)
- ABCC8 (ATP binding cassette subfamily C member 8)
- IHH (Indian hedgehog signaling molecule)
- CDK5R2 (cyclin dependent kinase 5 regulatory subunit 2)
- SCRT1 (scratch family transcriptional repressor 1)
- CFC1 (cryptic, EGF-CFC family member 1)
- SLC6A19 (solute carrier family 6 member 19)
- NPY (neuropeptide Y)
- GPR142 (G protein-coupled receptor 142)
- PHOX2B (paired like homeobox 2B)
- REG1A (regenerating family member 1 alpha)
- KIF1A (kinesin family member 1A)
- TLX2 (T cell leukemia homeobox 2)
- KCNK16 (potassium two pore domain channel subfamily K member 16)
- PDIA2 (protein disulfide isomerase family A member 2)
- CKMT1A (creatine kinase, mitochondrial 1A)
- CHGA (chromogranin A)
- GPR148 (G protein-coupled receptor 148)
- PYY (peptide YY)
- DNAJC12 (DnaJ heat shock protein family (Hsp40) member C12)
- CLCA1 (chloride channel accessory 1)
- FBLL1 (fibrillarin like rRNA 2'-O-methyltransferase 1)
- CDX2 (caudal type homeobox 2)
- RIPPLY2 (ripply transcriptional repressor 2)
- PNLIPRP2 (pancreatic lipase related protein 2 (gene/pseudogene))
- KCNH6 (potassium voltage-gated channel subfamily H member 6)
- CKB (creatine kinase B)
- FAM163A (family with sequence similarity 163 member A)
- CPLX1 (complexin 1)
- RNF186 (ring finger protein 186)
- GUCA2B (guanylate cyclase activator 2B)
- CHGB (chromogranin B)
- STXBP5L (syntaxin binding protein 5L)
- SST (somatostatin)
- SI (sucrase-isomaltase)
- SNAI1P1 (snail family zinc finger 1 pseudogene 1)
- TLX1 (T cell leukemia homeobox 1)
- GNG4 (G protein subunit gamma 4)
- REG3A (regenerating family member 3 alpha)
- SCGN (secretagogin, EF-hand calcium binding protein)
- UCN3 (urocortin 3)
- SCG2 (secretogranin II)
- INSM1 (INSM transcriptional repressor 1)
- INS (insulin)
- MYT1 (myelin transcription factor 1)
- ONECUT2 (one cut homeobox 2)
- SLC10A4 (solute carrier family 10 member 4)
- HEPACAM2 (HEPACAM family member 2)
- SLC18A3 (solute carrier family 18 member A3)
- PHOX2A (paired like homeobox 2A)
- CRYBA2 (crystallin beta A2)
- NKX2-3 (NK2 homeobox 3)
- CKMT1B (creatine kinase, mitochondrial 1B)
- EPHA10 (EPH receptor A10)
- SYT4 (synaptotagmin 4)
- VWA5B2 (von Willebrand factor A domain containing 5B2)
- DDC (dopa decarboxylase)
- PHGR1 (proline, histidine and glycine rich 1)
- PDX1 (pancreatic and duodenal homeobox 1)
- GPR119 (G protein-coupled receptor 119)
- GUCA2A (guanylate cyclase activator 2A)
- VGF (VGF nerve growth factor inducible)
- CELF3 (CUGBP Elav-like family member 3)
- KCNH2 (potassium voltage-gated channel subfamily H member 2)
- INPP5J (inositol polyphosphate-5-phosphatase J)
- EFNA2 (ephrin A2)
- PRPH (peripherin)
- PPY (pancreatic polypeptide)
- CCDC92B (coiled-coil domain containing 92B)
- ATOH1 (atonal bHLH transcription factor 1)
- TMEM229A (transmembrane protein 229A)
- SYP (synaptophysin)
- HMX1 (H6 family homeobox 1)
- FEV (FEV transcription factor, ETS family member)
- SNAP91 (synaptosome associated protein 91)
- KLK3 (kallikrein related peptidase 3)
- GCG (glucagon)

Gene set: Serotonergic neuron:Undefined
